Organism: Sus scrofa
Source: Gene Ontology annotations
Aspect: molecular function
Evidence codes: IBA biological aspect of ancestor; IEA electronic annotation

Genes annotated directly (4):
- ACVR2A: contributes to, IEA | enables, IBA; IEA
- ACVR1C: enables, IEA
- ACVR1B: contributes to, IEA
- ACVR2B: enables, IBA

Further genes annotated to more specific terms (3):
TGFBR2, ACVR1, TGFBR1

GO term: activin receptor activity
Combining with activin and transmitting the signal from one side of the membrane to the other to initiate a change in cell activity. Activin is one of two gonadal glycoproteins related to transforming growth factor beta.
Identifier: GO:0017002
Synonyms: activin-activated receptor activity
Parent terms: is a transmembrane receptor protein serine/threonine kinase activity
Child terms with annotated genes: activin receptor activity, type I (6); activin receptor activity, type II (1)
